Rhizomelic chondrodysplasia punctata type 2 ORPHA:309796
Homo sapiens, Enrichr library Orphanet Augmented 2021

Set type: genes associated with a disease
Resource: http://www.orphadata.org/

Genes (101):
- ABCB7 (ATP binding cassette subfamily B member 7)
- ACADM (acyl-CoA dehydrogenase medium chain)
- ACP1 (acid phosphatase 1)
- ADH5 (alcohol dehydrogenase 5 (class III), chi polypeptide)
- ADSL (adenylosuccinate lyase)
- AIMP1 (aminoacyl tRNA synthetase complex interacting multifunctional protein 1)
- ASNSD1 (asparagine synthetase domain containing 1)
- ATP5F1B (ATP synthase F1 subunit beta)
- ATP5F1C (ATP synthase F1 subunit gamma)
- ATP5PB (ATP synthase peripheral stalk-membrane subunit b)
- ATP5PO (ATP synthase peripheral stalk subunit OSCP)
- BTF3 (basic transcription factor 3)
- CCT8 (chaperonin containing TCP1 subunit 8)
- CDC123 (cell division cycle 123)
- CDC23 (cell division cycle 23)
- CHCHD3 (coiled-coil-helix-coiled-coil-helix domain containing 3)
- CNBP (CCHC-type zinc finger nucleic acid binding protein)
- COPS3 (COP9 signalosome subunit 3)
- COPS4 (COP9 signalosome subunit 4)
- COQ5 (coenzyme Q5, methyltransferase)
- CPSF3 (cleavage and polyadenylation specific factor 3)
- DARS1 (aspartyl-tRNA synthetase 1)
- DDX1 (DEAD-box helicase 1)
- DDX50 (DExD-box helicase 50)
- DLD (dihydrolipoamide dehydrogenase)
- DRG1 (developmentally regulated GTP binding protein 1)
- EEF1B2 (eukaryotic translation elongation factor 1 beta 2)
- EIF2A (eukaryotic translation initiation factor 2A)
- EIF3E (eukaryotic translation initiation factor 3 subunit E)
- EIF3M (eukaryotic translation initiation factor 3 subunit M)
- ESD (esterase D)
- FH (fumarate hydratase)
- FKBP3 (FKBP prolyl isomerase 3)
- GDI2 (GDP dissociation inhibitor 2)
- GLO1 (glyoxalase I)
- GNPAT (glyceronephosphate O-acyltransferase)
- GPN1 (GPN-loop GTPase 1)
- GPN3 (GPN-loop GTPase 3)
- HADHA (hydroxyacyl-CoA dehydrogenase trifunctional multienzyme complex subunit alpha)
- HPF1 (histone PARylation factor 1)
- IARS2 (isoleucyl-tRNA synthetase 2, mitochondrial)
- ILF2 (interleukin enhancer binding factor 2)
- IMMT (inner membrane mitochondrial protein)
- INTS13 (integrator complex subunit 13)
- KARS1 (lysyl-tRNA synthetase 1)
- MDH1 (malate dehydrogenase 1)
- METAP1 (methionyl aminopeptidase 1)
- METTL5 (methyltransferase 5, N6-adenosine)
- MMADHC (metabolism of cobalamin associated D)
- MRPL1 (mitochondrial ribosomal protein L1)
- MRPL15 (mitochondrial ribosomal protein L15)
- MRPL18 (mitochondrial ribosomal protein L18)
- MRPL39 (mitochondrial ribosomal protein L39)
- MRPL45 (mitochondrial ribosomal protein L45)
- MRPL47 (mitochondrial ribosomal protein L47)
- MRPL51 (mitochondrial ribosomal protein L51)
- MRPS35 (mitochondrial ribosomal protein S35)
- MRPS9 (mitochondrial ribosomal protein S9)
- MTCH2 (mitochondrial carrier 2)
- MTERF3 (mitochondrial transcription termination factor 3)
- NAE1 (NEDD8 activating enzyme E1 subunit 1)
- NDUFA12 (NADH:ubiquinone oxidoreductase subunit A12)
- NDUFAB1 (NADH:ubiquinone oxidoreductase subunit AB1)
- NDUFB3 (NADH:ubiquinone oxidoreductase subunit B3)
- NDUFS4 (NADH:ubiquinone oxidoreductase subunit S4)
- NFU1 (NFU1 iron-sulfur cluster scaffold)
- NIF3L1 (NGG1 interacting factor 3 like 1)
- NSL1 (NSL1 component of MIS12 kinetochore complex)
- ORC3 (origin recognition complex subunit 3)
- OSTC (oligosaccharyltransferase complex non-catalytic subunit)
- PLRG1 (pleiotropic regulator 1)
- POLR2B (RNA polymerase II subunit B)
- PPP1CC (protein phosphatase 1 catalytic subunit gamma)
- PRDX3 (peroxiredoxin 3)
- PRKRA (protein activator of interferon induced protein kinase EIF2AK2)
- PSMA1 (proteasome 20S subunit alpha 1)
- PSMA2 (proteasome 20S subunit alpha 2)
- PSMA4 (proteasome 20S subunit alpha 4)
- PSMB1 (proteasome 20S subunit beta 1)
- PSMC2 (proteasome 26S subunit, ATPase 2)
- RARS1 (arginyl-tRNA synthetase 1)
- RPL7 (ribosomal protein L7)
- RTCB (RNA 2',3'-cyclic phosphate and 5'-OH ligase)
- RTRAF (RNA transcription, translation and transport factor)
- RWDD4 (RWD domain containing 4)
- SDHB (succinate dehydrogenase complex iron sulfur subunit B)
- SF3B6 (splicing factor 3b subunit 6)
- SMIM30 (small integral membrane protein 30)
- SNRPB2 (small nuclear ribonucleoprotein polypeptide B2)
- SNRPE (small nuclear ribonucleoprotein polypeptide E)
- SRP9 (signal recognition particle 9)
- STOML2 (stomatin like 2)
- TBCE (tubulin folding cofactor E)
- TIMM23 (translocase of inner mitochondrial membrane 23)
- TIPRL (TOR signaling pathway regulator)
- TSN (translin)
- UQCRC2 (ubiquinol-cytochrome c reductase core protein 2)
- VBP1 (VHL binding protein 1)
- VDAC2 (voltage dependent anion channel 2)
- VDAC3 (voltage dependent anion channel 3)
- VTA1 (vesicle trafficking 1)
